Organism: Mus musculus
Source: miEAA, miRWalk Diseases mature

microRNAs (3):
mmu-miR-378a-3p, mmu-miR-21a-5p, mmu-miR-378a-5p

microRNA set: DiGeorge Syndrome
